# diphenhydramine CTD 00005854

Organism: Homo sapiens
Source: Enrichr library DSigDB
Set type: genes related to a drug: targets, kinase assay hits, perturbation signatures and literature links
Resource: http://tanlab.ucdenver.edu/DSigDB/DSigDBv1.0/

Genes (18):
- IL6 (interleukin 6)
- CHRM5 (cholinergic receptor muscarinic 5)
- MAPK8 (mitogen-activated protein kinase 8)
- CYP1A2 (cytochrome P450 family 1 subfamily A member 2)
- NR1I3 (nuclear receptor subfamily 1 group I member 3)
- SLC22A2 (solute carrier family 22 member 2)
- HRH1 (histamine receptor H1)
- CYP2C9 (cytochrome P450 family 2 subfamily C member 9)
- F3 (coagulation factor III, tissue factor)
- BCHE (butyrylcholinesterase)
- CYP2D6 (cytochrome P450 family 2 subfamily D member 6 (gene/pseudogene))
- CXCL8 (C-X-C motif chemokine ligand 8)
- CYP3A4 (cytochrome P450 family 3 subfamily A member 4)
- SLC22A1 (solute carrier family 22 member 1)
- SLC22A3 (solute carrier family 22 member 3)
- CYP2C19 (cytochrome P450 family 2 subfamily C member 19)
- DRD3 (dopamine receptor D3)
- PLA2G4A (phospholipase A2 group IVA)
